# catsper complex

Organism: Homo sapiens
Source: Harmonizome dataset COMPARTMENTS Curated Protein Localization Evidence Scores
Set type: cellular component
Association: protein-cellular component associations by integrating evidence from manual literature curation
Measurement: association by literature curation

A sperm-specific voltage-gated calcium channel that controls the intracellular calcium ion concentration and, thereby, the swimming behavior of sperm. Consists of a heteromeric tetramer surrounding a calcium ion- selective pore. May also contain additional auxiliary subunits. (Gene Ontology, GO_0036128)

Genes (9):
- CATSPER4 (cation channel sperm associated 4)
- CATSPER1 (cation channel sperm associated 1)
- CATSPER2 (cation channel sperm associated 2)
- CATSPER3 (cation channel sperm associated 3)
- CATSPERD (catsper channel auxiliary subunit delta)
- CATSPERG (catsper channel auxiliary subunit gamma)
- HSPA2 (heat shock protein family A (Hsp70) member 2)
- CATSPERB (catsper channel auxiliary subunit beta)
- CATSPERE (catsper channel auxiliary subunit epsilon)
